# X-linked intellectual disability, Siderius type

Organism: Homo sapiens
Source: Orphanet rare diseases and associated genes

X-linked intellectual disability, Siderius type is characterised by mild to borderline intellectual deficit associated with cleft lip/palate. Preaxial polydactyly, large hands and cryptorchidism are sometimes present. The syndrome has been described in seven boys from two families. Transmission is X-linked and the syndrome is caused by mutations in the PHF8 gene, localised to the p11.21 region of the X chromosome.

Associated genes (1):
- PHF8 (PHD finger protein 8): disease-causing germline mutation(s), PMID:17661819

Identifier: ORPHA:85287
Parent terms: is a Multiple congenital anomalies/dysmorphic syndrome-intellectual disability; is a Genetic multiple congenital anomalies/dysmorphic syndrome-intellectual disability
